Organism: Homo sapiens
Source: Enrichr library Elsevier Pathway Collection
Set type: genes taking part in a curated pathway
Resource: http://www.transgene.ru/disease-pathways/

Genes (31):
- FYN (FYN proto-oncogene, Src family tyrosine kinase)
- NFKBIA (NFKB inhibitor alpha)
- CD247 (CD247 molecule)
- MAP2K2 (mitogen-activated protein kinase kinase 2)
- MAPK3 (mitogen-activated protein kinase 3)
- LAT (linker for activation of T cells)
- FCER1G (Fc epsilon receptor Ig)
- FOS (Fos proto-oncogene, AP-1 transcription factor subunit)
- JUN (Jun proto-oncogene, AP-1 transcription factor subunit)
- MAP3K1 (mitogen-activated protein kinase kinase kinase 1)
- CD3E (CD3 epsilon subunit of T-cell receptor complex)
- PTK2B (protein tyrosine kinase 2 beta)
- RAF1 (Raf-1 proto-oncogene, serine/threonine kinase)
- ITPR1 (inositol 1,4,5-trisphosphate receptor type 1)
- MAPK1 (mitogen-activated protein kinase 1)
- CD4 (CD4 molecule)
- SOS1 (SOS Ras/Rac guanine nucleotide exchange factor 1)
- TRB (T cell receptor beta locus)
- CD38 (CD38 molecule)
- GRB2 (growth factor receptor bound protein 2)
- RAC1 (Rac family small GTPase 1)
- PLCG1 (phospholipase C gamma 1)
- CD3D (CD3 delta subunit of T-cell receptor complex)
- LCK (LCK proto-oncogene, Src family tyrosine kinase)
- MAP2K1 (mitogen-activated protein kinase kinase 1)
- CD3G (CD3 gamma subunit of T-cell receptor complex)
- AKT1 (AKT serine/threonine kinase 1)
- TRA (T cell receptor alpha locus)
- PDPK1 (3-phosphoinositide dependent protein kinase 1)
- RASGRF1 (Ras protein specific guanine nucleotide releasing factor 1)
- ZAP70 (zeta chain of T cell receptor associated protein kinase 70)

Gene set: CD38/CD3 -> JUN/FOS/NF-kB Signaling in T-cell Proliferation
